Organism: Arabidopsis thaliana
Source: Gene Ontology annotations
Aspect: molecular function
Evidence codes: EXP inferred from experiment; IEA electronic annotation

Genes annotated directly (2):
- FAD7 (fatty acid desaturase 7): enables, EXP PMID:8226956; IEA
- FAD8 (fatty acid desaturase 8): enables, EXP PMID:12232435; IEA

GO term: sn-2 acyl-lipid omega-3 desaturase (ferredoxin) activity
Catalysis of the reaction: a (9Z,12Z)-octadecadienoyl-containing glycerolipid + 2 H+ + O2 + 2 reduced [2Fe-2S]-[ferredoxin] = (9Z,12Z,15Z)-octadecatrienoyl-containing glycerolipid + 2 H2O + 2 oxidized [2Fe-2S]-[ferredoxin]. Also converts a (7Z,10Z)-hexadecadienoyl-containing glycerolipid into a (7Z,10Z,13Z)-hexadecatrienoyl-containing glycerolipid.
Identifier: GO:0102993
Synonyms: linolenate delta15 desaturase activity
Parent terms: is a oxidoreductase activity, acting on paired donors, with oxidation of a pair of donors resulting in the reduction of molecular oxygen to two molecules of water
